Thrombocytosis, Autosomal Dominant
Homo sapiens, DisGeNET, all sources

UMLS: C3489628
Class: Disease or Syndrome

Score 0.3 or more (9):
CALR, FGF2, IFNA2, JAK2, PDGFA, PDGFB, TGFB1, THPO, SH2B3
